Relations of Homo sapiens COL6A2 in curated interaction databases, through Pathway Commons

COL6A2 interacts with ABCD3 (HPRD) [PMID 12176987]; AGRN (BioGRID) [PMID 29872149]; BTLA (BioGRID) [PMID 33961781]; C1QB (BioGRID) [PMID 33961781]; C1QC (BioGRID) [PMID 33961781]; C1QTNF1 (BioGRID) [PMID 33961781]; C1QTNF2 (IntAct/BioGRID) [PMID 26186194, 28514442, 33961781]; C1QTNF9 (IntAct/BioGRID) [PMID 26186194, 28514442, 33961781]; C1QTNF9B (BioGRID) [PMID 33961781]; CA10 (IntAct/BioGRID) [PMID 26186194, 28514442, 33961781]; CBLN4 (BioGRID) [PMID 33961781]; CCN6 (BioGRID) [PMID 33961781]; CFC1 (BioGRID) [PMID 33961781]; COL8A2 (BioGRID) [PMID 33961781]; COL9A1 (IntAct/BioGRID) [PMID 26186194, 28514442]; COLEC11 (BioGRID) [PMID 33961781]; COLGALT1 (BioGRID) [PMID 33961781]; COLGALT2 (IntAct/BioGRID) [PMID 28514442, 33961781]; COLQ (BioGRID) [PMID 33961781]; COX6A2 (IntAct/BioGRID) [PMID 21988832]; CRLF1 (BioGRID) [PMID 33961781]; CTSG (BioGRID) [PMID 33961781]; DEFB109B (BioGRID) [PMID 33961781]; DEFB121 (IntAct/BioGRID) [PMID 28514442, 33961781]; DEFB123 (BioGRID) [PMID 33961781].
COL6A2 interacts with DEFB125 (BioGRID) [PMID 33961781]; DEFB135 (BioGRID) [PMID 33961781]; DEFB136 (BioGRID) [PMID 33961781]; DISC1 (IntAct) [PMID 12812986]; DKKL1 (IntAct/BioGRID) [PMID 28514442]; DNASE1L1 (BioGRID) [PMID 33961781]; DNLZ (BioGRID) [PMID 33961781]; EDN3 (BioGRID) [PMID 33961781]; FBXO2 (BioGRID) [PMID 33961781]; FN1 (HPRD) [PMID 8168508]; GGH (BioGRID) [PMID 33961781]; GPIHBP1 (BioGRID) [PMID 33961781]; IL25 (BioGRID) [PMID 33961781]; IL5RA (BioGRID) [PMID 33961781]; INSL5 (IntAct/BioGRID) [PMID 28514442, 33961781]; IQCH (IntAct/BioGRID) [PMID 30021884]; LAIR2 (BioGRID) [PMID 33961781]; LYPD1 (IntAct/BioGRID) [PMID 28514442, 33961781]; LYPD4 (BioGRID) [PMID 33961781]; LYZL1 (IntAct/BioGRID) [PMID 28514442, 33961781]; LYZL2 (IntAct/BioGRID) [PMID 28514442, 33961781]; MDC1 (IntAct/BioGRID) [PMID 29656893]; MMP2 (IntAct/BioGRID) [PMID 28514442, 33961781]; MMP9 (IntAct/BioGRID) [PMID 28514442, 33961781]; MSTN (BioGRID) [PMID 33961781].
COL6A2 interacts with NCR3 (BioGRID) [PMID 33961781]; NDP (BioGRID) [PMID 33961781]; NME2P1 (BioGRID) [PMID 33961781]; NXPH3 (BioGRID) [PMID 33961781]; OBP2A (IntAct/BioGRID) [PMID 26186194, 28514442]; PATE1 (BioGRID) [PMID 33961781]; PLA2G10 (IntAct/BioGRID) [PMID 28514442]; PLOD1 (IntAct/BioGRID) [PMID 28514442, 33961781]; PLOD3 (BioGRID) [PMID 33961781]; PRG2 (BioGRID) [PMID 26186194, 33961781]; PRG3 (BioGRID) [PMID 33961781]; PSCA (BioGRID) [PMID 33961781]; PTPRK (IntAct/BioGRID) [PMID 26186194, 28514442, 33961781]; PXN (BIND) [PMID 15163412]; RLN1 (BioGRID) [PMID 33961781]; RPL23 (BioGRID) [PMID 33961781]; SCGB1D4 (IntAct/BioGRID) [PMID 28514442, 33961781]; SDF2L1 (BioGRID) [PMID 33961781]; SIRPA (BioGRID) [PMID 19299420]; SIRPD (BioGRID) [PMID 33961781]; SLC38A3 (IntAct/BioGRID) [PMID 21988832]; TAFA2 (BioGRID) [PMID 33961781]; TAFA3 (IntAct/BioGRID) [PMID 28514442, 33961781]; TAFA4 (IntAct/BioGRID) [PMID 28514442, 33961781]; TAFAZZIN (BioGRID) [PMID 26186194, 33961781].
COL6A2 interacts with TFAP2C (IntAct) [PMID 24835590]; TRIM67 (BioGRID) [PMID 36215168]; VEGFB (BioGRID) [PMID 26186194, 33961781]; WNT10A (BioGRID) [PMID 33961781]; WNT10B (IntAct/BioGRID) [PMID 26186194, 28514442]; XCL1 (IntAct/BioGRID) [PMID 28514442]; ZNF146 (BioGRID) [PMID 33961781].
COL6A2 is in a complex with COL6A1 (IntAct) [PMID 1916105, 14681455, 17876790]; COL6A3 (IntAct) [PMID 1916105, 14681455, 17876790].